# membrane assembly

Organism: Homo sapiens
Source: Harmonizome dataset GO Biological Process Annotations 2015
Set type: biological process

The aggregation, arrangement and bonding together of a set of components to form a membrane. (Gene Ontology, GO_0071709)

Genes (20):
- PTEN (phosphatase and tensin homolog)
- RFTN1 (raftlin, lipid raft linker 1)
- NRXN1 (neurexin 1)
- NLGN3 (neuroligin 3)
- PACSIN2 (protein kinase C and casein kinase substrate in neurons 2)
- NRXN2 (neurexin 2)
- PTPRD (protein tyrosine phosphatase receptor type D)
- NLGN4X (neuroligin 4 X-linked)
- SPTBN1 (spectrin beta, non-erythrocytic 1)
- IL1RAPL1 (interleukin 1 receptor accessory protein like 1)
- CAV1 (caveolin 1)
- S100A10 (S100 calcium binding protein A10)
- LRP4 (LDL receptor related protein 4)
- NLGN2 (neuroligin 2)
- CAV3 (caveolin 3)
- NLGN1 (neuroligin 1)
- ANXA2 (annexin A2)
- ANK3 (ankyrin 3)
- EMP2 (epithelial membrane protein 2)
- CAV2 (caveolin 2)

Link: http://amigo.geneontology.org/amigo/term/GO:0071709
